GO term: secondary alcohol metabolic process
Species: Macaca mulatta
Database: Gene Ontology annotations
Description: The chemical reactions and pathways involving secondary alcohol.
Identifier: GO:1902652
Synonyms: secondary alcohol metabolism
Parent terms: is a alcohol metabolic process
Child terms with annotated genes: isocitrate metabolic process (5); cholesterol metabolic process (58); zymosterol metabolic process (13); secondary alcohol biosynthetic process (23)
Aspect: biological process
Evidence codes: IDA direct assay

Genes annotated directly (1):
- ADH1A2 (alcohol dehydrogenase 1A2 (class I), alpha polypeptide): involved in, IDA PMID:1618764

Further genes annotated to more specific terms (63):
CYP11B1, APOB, IDH1, FDX1, GBA1, LSS, STAR, TM7SF2, FDFT1, MSMO1, IDH3A, IDI1, ABCG1, ANGPTL3, APOA4, IDH3G, CLN8, SCAP, CETP, INSIG1, NSDHL, MVK, FDXR, CYP11B2, LOC720399,
ARV1, CYP46A1, HMGCS1, CYP7A1, SQLE, CYP11A1, PMVK, ABCA5, SULT2B1, INSIG2, AKR1D1, G6PD, LBR, CLN6, DHCR7, SC5D, CH25H, SOAT2, LCAT, APOA1, APOA5, SULT2A1, PIP4P1, APOE, DHCR24,
TSKU, MVD, HMGCR, CYP27A1, APOF, SREBF1, SOAT1, ABCA1, IDH2, GBA2, LOC699486, IDH3B, LIPE
